# ubiquitin-dependent protein catabolic process via the multivesicular body sorting pathway

Organism: Caenorhabditis elegans
Source: Gene Ontology annotations
Aspect: biological process
Evidence codes: IBA biological aspect of ancestor; IEA electronic annotation; ISS sequence or structural similarity

The chemical reactions and pathways resulting in the breakdown of a protein or peptide covalently tagged with ubiquitin, via the multivesicular body (MVB) sorting pathway; ubiquitin-tagged proteins are sorted into MVBs, and delivered to a lysosome/vacuole for degradation.

Genes annotated directly (6):
- vps-4 (vesicle-fusing ATPase): involved in, IBA
- spe-48 (UBA domain-containing protein): involved in, IEA; IBA
- CD4.11 (MAM domain-containing protein): involved in, IBA
- ego-2 (BRO1 domain-containing protein): involved in, ISS PMID:24785082
- vps-37 (VPS37 C-terminal domain-containing protein): involved in, IBA
- vps-36 (Vacuolar protein-sorting-associated protein 36): involved in, IEA

Further genes annotated to more specific terms (4):
stam-1, vps-22, vps-25, vps-28

Identifier: GO:0043162
Synonyms: ubiquitin-dependent protein breakdown via the multivesicular body pathway; ubiquitin-dependent protein catabolic process via the MVB pathway; ubiquitin-dependent protein catabolism via the MVB pathway; ubiquitin-dependent protein degradation via the multivesicular body pathway
Parent terms: is a ubiquitin-dependent protein catabolic process
Child terms with annotated genes: protein transport to vacuole involved in ubiquitin-dependent protein catabolic process via the multivesicular body sorting pathway (6)
